# Caprin1

Organism: Mus musculus
Source: miEAA, NPInter mature

microRNAs (4):
- mmu-miR-18a-5p
- mmu-miR-18b-5p
- mmu-miR-28a-3p
- mmu-miR-708-3p
